SNU81
Homo sapiens, Harmonizome dataset DepMap CRISPR Gene Dependency

cell line derived from large_intestine (Cancer Cell Line Encyclopedia)

Link: https://depmap.org/portal/cell_line/ACH-000991
Set type: cell line
Association: gene-cell line associations by sensitivity of cell line to gene knockdown
Measurement: relative cell proliferation

Genes (899):
MAP4K3, CHIC1, ZNF519, CP, ACBD7, DTWD1, C4orf17, ZNF737, KCNK2, GSTO2, HBE1, B3GLCT, SPARCL1, CACNA1E, PCDHA8, CSTL1, PLCH1, SERP2, MACROD2, GPR52, ZNF429, SCGB2A2, NECAB1, CT83, TMCO2,
KLRF2, A1CF, NPTN, KATNAL1, LGI2, COL12A1, CHIA, NME9, TMEM253, GNRHR, AFTPH, C14orf39, ZNF528, ALB, P4HA2, WDR19, SEC24B, PFN2, CSGALNACT2, EVI2A, TNFAIP6, TNP1, AADAC, ANXA3, IL19,
VN1R1, ZNF93, TMEM74, MAGEB6, TBC1D8B, LIPA, ADPRM, UPK1B, TNFRSF21, RTL6, CLC, ZNF880, CLEC4D, ERG28, ANKRD30A, ST8SIA1, CR2, NEK3, FABP2, AMHR2, APOBEC3C, ACAT1, POTED, KLHL10, TNFRSF19,
STH, HMG20A, KBTBD7, DPY19L4, ZNF233, KYNU, CMTM1, CIMIP6, IL31RA, ZNF43, ZNF266, FGF7, RAB40AL, BBS5, CCDC179, CCDC66, CLEC2A, SESN1, AKR1C4, GALNT5, USP12, AMER1, CDADC1, CCBE1, ODAM,
AAR2, SPINK8, TMEM9, LUZP2, ZNF616, SLC26A5, CLCNKB, MFSD8, NLN, SPIN1, GPR139, CISD2, HIGD1A, ZNF675, ASB3, SLC17A8, TEX35, FCRL5, SERPINI2, KRT75, SFT2D2, CRYL1, TGFA, NPHP1, FADS1,
EPHA6, CCDC122, GABRG1, RNASE6, SGK3, PVALB, ZNF844, ARHGAP4, FAM209B, BTLA, NR1D2, CYP2A7, CPLANE1, GNAT2, ZNF534, RNF146, SLC38A9, ZNF337, CD58, PCBP4, TCEAL9, CALB2, MT4, RWDD2A, SLC38A11,
TBK1, SNX24, KRTAP13-2, UGT1A7, MMRN1, H1-5, OMD, SPANXN4, NUMB, EMP2, CDC42SE2, FGB, HEMGN, SACK1B, HDGF, FIRRM, CEP95, ENPP6, SPATA6L, HERPUD2, FHL1, GAB4, EVI5, KIF4B, WIPI1,
LPXN, RSPRY1, EFCAB14, SLF1, STK38L, ANKFN1, STMN2, BMPER, RP2, NDRG1, PHF7, AOX1, CCL11, BBS9, MBL2, CALCOCO2, CFAP210, SSX2IP, COL3A1, ZNF776, HOXB2, CDX2, EDN1, PTRH2, RALGAPB,
ABHD10, FLRT3, PALD1, DUSP14, PIGN, RNF13, MS4A6E, RCBTB1, RNLS, TMEM182, FOXJ2, HOXA2, FRMD5, EDDM3A, ARL13B, CST4, FBXO32, IAH1, USP26, SMIM22, CTF1, TAS2R13, ERMN, ZNF559, SYNDIG1L,
HUNK, GLUD2, SPPL2A, CPLX4, SSBP2, HLA-DRB1, CD200R1, C22orf42, ZNF90, KNOP1, FAAH2, SLCO5A1, REG1A, PIH1D1, IFI30, TLCD3B, C10orf71, HLA-DQA1, YIPF7, EPGN, GJA1, TICAM2, ALDH1A2, UGT1A9, ZNF614,
LEO1, NUTM1, TMC1, PAGE5, CCDC63, ITLN1, STXBP6, ZNF235, ZFP90, ALG10, KLRB1, UNC13C, SPESP1, TAS2R9, ATG10, SLC30A6, ZNF485, TMEM232, CLIC4, ZSCAN21, TCN1, FIGNL1, DTWD2, ANO4, WDR5B,
CTTNBP2NL, SELL, HACD1, VPREB3, TDRD1, PRLR, IFT81, TRIM52, NCF4, NME5, TEX26, DEDD2, ZNF664, ZFP82, HNF1A, MCC, KLRC4, SLCO6A1, NEK5, ZNF180, AADACL2, HMSD, CHN2, CHM, STK3,
BPIFA3, SLC35D4, CD1B, OXGR1, FAM117B, FAM9A, NFAT5, CHEK2, PIK3CB, ELOVL4, RARRES1, ITGA1, ZNF114, FAM216A, G3BP2, SBF1, COQ9, BOLL, CYP3A43, TLK1, PRG2, ZNF816, SGMS2, STARD9, ZSCAN29,
ZNF182, ALDH1A1, KLF15, MSANTD4, ANXA4, NXPE3, GCC2, SEMA4A, ZSCAN31, CSTA, DYNAP, CHMP2B, CWH43, PCYOX1L, ITK, RBM24, PNMA5, CH25H, ASPH, P2RY14, TNF, SPATA45, ABHD8, HLA-DRB5, ABHD12B,
CCL28, HLA-DOB, SLC39A2, LCT, ADH5, BMP10, OGFOD1, DAO, APOL1, FAM178B, BAX, MPPED1, PCDHB14, GMIP, PRR9, POLR3G, MSGN1, EFR3B, PNPO, A2M, ADGRG5, KRT84, MORN4, RGS7BP, TXK,
TENT5D, PROZ, ZNF253, GZMA, TP53INP2, RNASE12, TMPRSS15, LZIC, KRTAP24-1, LPO, CHML, DZIP3, LYRM2, MEGF11, TOMM34, FAIM, CFAP36, DMXL1, CA14, GBP3, XKR9, ZNF420, DRC3, OGN, TMEM150C,
CFAP161, KRTAP5-9, RUNX1T1, HRC, SLC2A2, GTSF1, NKAIN1, HPS4, TMEM161A, KPLCE, DDX60L, N4BP2, MAFB, PAPOLA, CCDC191, DPY19L1, BEX2, DSTN, PICALM, RCAN2, NPBWR1, OAZ3, TEC, ZNF124, CNGA3,
ACSL5, ST18, CARTPT, PLPPR4, GRINA, CCDC8, UGT1A10, ALDH7A1, EIF2AK2, CLCNKA, RHO, ANO5, TCP10L, ZNF181, RAB3IL1, ALKAL1, CATSPERB, BLZF1, GDA, CDKN2D, TRIM59, CHODL, CHCT1, RBM44, NFE2,
BRDT, TRHR, ACCSL, DMC1, IL15, NFKBIL1, WBP4, DPCD, CXCR4, NIPAL1, B9D1, FAM13A, ATOSB, IDE, UNC119, PSG3, ITCH, GPR19, EDDM3B, RPS6KB1, CCDC127, FGF10, TEX11, KLRC2, MYL2,
DRICH1, ZNF225, ART5, RIMKLB, COL19A1, KIR3DL1, CLPP, UGT2B11, GZMH, ABCB4, FAM151B, C6orf163, AP1AR, LY6G5B, CFAP44, UNC79, BMPR1A, ESYT3, WASF1, TGM7, DEFA4, GNA14, WNT2B, PDC, NECTIN3,
C17orf75, TDP2, ATP2B1, DDI2, SNX2, GOLGA7, RCN1, SPINK6, IFNA8, TRIM5, PPM1K, REG3A, RREB1, MYL1, IFNW1, SLFN12, C1orf105, INMT, AS3MT, CUTA, BAMBI, DERL3, CNTRL, CEBPD, RNF25,
TCEAL8, KIFC3, CTNNB1, SEMA4G, ERLN, UVRAG, KRTAP9-9, ZNF486, MMP2, TMEM39A, NDUFA12, STMND1, CHRNE, VPS50, DALRD3, MUCL1, PIP4K2A, CCDC169, KRT77, SLC22A4, SCAMP3, STIP1, TAS2R43, AP1B1, PLA1A,
TAFA2, TP53I13, MEGF6, PCP4L1, GPC4, KBTBD3, AKR1B15, CIMIP2C, CCDC146, MAP3K7, ACTN1, SBF2, ZNF765, C12orf57, CD109, APC, FILIP1, ACCS, BECN1, LEPROTL1, CCDC82, RASL11B, ABHD13, OOSP2, ZNF727,
NAT8, ZNF385B, PRRC1, DLG2, TMEM210, ZNF304, GSTZ1, SAMD3, APPBP2, HOMER2, CTNNA2, BPIFA2, TOP3B, GALNT1, PTPN9, FZD7, PRR15, PLXNA1, CAPG, KLHL5, ZDHHC15, TNRC6B, IL18RAP, C3AR1, EIF4E3,
CCNF, CHCHD7, AHCYL2, CDKL2, SMARCC2, RGS7, COMMD8, C5orf63, FBXL19, FCN3, MAGEB4, KIR2DL4, PSTPIP1, MARCKSL1, S100A8, VSIR, SPTSSB, TTC14, CTNNAL1, CEP97, TLDC2, GPR85, CLDN8, ZBTB25, CCDC73,
BAZ2B, GAS7, FAM234B, TCF23, MYL6, FSHR, ITIH4, MIP, GRHL2, GNAT3, GPATCH8, CYP3A7, TAF4B, LRRC19, PTTG2, MALL, MSMB, EGR2, PRDX3, APOC1, RAMP3, SLC18A1, DCSTAMP, C18orf54, GNPDA1,
FOXP4, ICA1, FAM184B, SPN, ZNF813, SERPINA5, CD27, IL18BP, IL17F, ALDOB, NOMO2, BIRC2, CELF1, MFAP2, SESTD1, CPM, MYL4, NR4A1, ADIPOR1, SSUH2, SERPINE2, PSMB9, MTRES1, SLC13A4, POLR2M,
TMEM106A, CDCA2, SMAD7, CLYBL, ZNF530, CDRT15, ISOC2, HTR1D, CDR2, ZNF479, SLC10A1, ARHGAP21, CCNT2, LPAR3, SLITRK4, FAP, VSX2, SLC27A6, CRYZL1, PLGRKT, FCER1A, RELCH, PAK1, GNAQ, TPPP2,
FCRL6, NCDN, DUS2, ZNF91, SLC35A5, GSG1, THEM4, KLHDC2, ZNF451, SLF2, TK2, TTC29, NADSYN1, CSF3, HERC5, KRT85, SGSM1, EMB, BEX5, PKIA, RO60, APH1B, FRMD1, MAPRE1, KRTAP17-1,
MIX23, SRRM4, SNX29, OCIAD2, ERICH3, MDH1, GEN1, ATXN3, SPEM1, FAM168A, ESCO1, VIPR1, PRMT7, SFTPD, CACNB2, MSH5, SMCO3, MRGPRX4, JADE2, DNAI4, CA1, SMAD4, RHD, SPOCK1, OSBPL9,
LIN28B, CCDC172, NIT2, TTC39B, SERINC5, FCN1, RIPPLY1, SMAD2, PHF11, CCDC74B, GLMP, IL20RB, GRAMD2A, DCANP1, RNF181, IL36A, ZNF213, CFAP144, FRA10AC1, PCLO, TMEM222, C5orf15, RALGPS1, ENTPD4, DUOX1,
ATP6V0D2, PRUNE2, KRTAP5-5, FBXL16, BARX1, PANK2, USP1, GPX5, PRKAG2, ZNF16, RSPO2, ZNF660, CYP11A1, FAM76B, GPATCH1, IFI35, NLRC4, GRM4, DCAF15, CST2, GJC1, DHRS2, PCDHGA3, COL7A1, TMEM176B,
ZNF770, FAM9B, PIK3R4, PIAS4, ATG101, OTUD4, CYLD, LAMP2, POFUT3, DNAJC27, HACL2, S1PR2, CDK18, AOPEP, EDAR, DNALI1, GCFC2, DHRS7C, CRAMP1, GHITM, TMEM115, GLIS2, CDH16, RGS4, SLMAP,
ZNF480, MS4A12, RGS8, PPP1R12C, TYW1, MYL10, SIAH3, CYP7B1, CHI3L2, GOT1L1, LPA, CNBD1, ZNF414, ADGRL2, B3GNT8, H1-8, IL5, GOLM1, PLEKHS1, IL36RN, TNFRSF8, AOAH, ETNPPL, HEG1, ABCD3,
SNX10, TRAF3IP3, CCDC88C, ZNF546, GCKR, TMEM268, DDA1, NAA16, TYRO3, ACADVL, BRCA1, TFEC, ENTREP2, ZNF319, AQP10, CTSG, ANKRD61, AP3M1, ATXN7L3, SENP7, PROK2, PACC1, PCDHA4, XRRA1, RDH16,
DYRK3, NUSAP1, CRABP2, RET, ACTA2, MOS, NOD2, HIGD1B, PSAT1, DNASE1L3, LMBR1, CCDC116, EEF1AKMT1, CDCA7L, LINS1, PCDHA2, TIMM21, ADGRB2, VGLL1, ITSN2, SLC35F5, LRIT2, KRT73, BCAP29
